Organism: Homo sapiens
Source: Harmonizome dataset GO Biological Process Annotations 2015 (part 2 of 2)
Set type: biological process

Genes, continued:
NR2E3, NR2F1, NR2F2, NR2F6, NR3C1, NR3C2, NR4A1, NR4A2, NR4A3, NR5A1, NR5A2, NR6A1, NRBF2, NRBP1, NRF1, NRIP1, NRIP2, NRL, NSD1, NSD2, NSD3, NSDHL, NT5E, NT5M, NUBP1,
NUBP2, NUDT21, NUP107, NUP133, NUP153, NUP155, NUP160, NUP188, NUP205, NUP210, NUP214, NUP35, NUP37, NUP42, NUP43, NUP50, NUP54, NUP58, NUP62, NUP85, NUP88, NUP93, NUP98, NUPR1, OAT,
OAZ1, OAZ2, OAZ3, OCA2, OCRL, ODC1, OGN, OLAH, OLIG1, OLIG2, OLIG3, OMD, ONECUT1, ONECUT2, ONECUT3, OPLAH, ORC1, ORC2, ORC3, ORC4, ORC5, ORC6, OSR1, OTC, OTP,
OVOL1, OVOL2, OVOL3, OXSM, P2RX1, P2RX4, P2RX7, PA2G4, PABPC1, PABPC4, PABPN1, PADI1, PADI2, PADI3, PADI4, PADI6, PAF1, PAH, PAICS, PANK1, PANK2, PANK3, PANK4, PAOX, PAPOLA,
PAPOLB, PAPSS1, PAPSS2, PARK7, PARP1, PARP14, PARP15, PATZ1, PAWR, PAX1, PAX2, PAX3, PAX4, PAX5, PAX6, PAX7, PAX8, PAX9, PAXBP1, PAXIP1, PBLD, PBRM1, PBX1, PBX2, PBX3,
PBX4, PC, PCBD1, PCBD2, PCF11, PCGF1, PCGF2, PCGF3, PCGF5, PCGF6, PCK1, PCK2, PCLAF, PCNA, PCSK1, PCSK5, PCYT1A, PCYT1B, PCYT2, PDF, PDGFB, PDGFRB, PDHA1, PDHB, PDPK1,
PDSS1, PDSS2, PDX1, PDXK, PECR, PEG3, PELP1, PEMT, PER1, PER2, PER3, PERM1, PEX2, PEX7, PFAS, PFKFB1, PGAM1, PGAM2, PGAP2, PGAP3, PGD, PGK1, PGM1, PGM2, PGM2L1,
PGM3, PGM5, PGR, PGS1, PHB1, PHB2, PHF1, PHF10, PHF11, PHF12, PHF19, PHF2, PHF20, PHF21A, PHF3, PHF5A, PHF6, PHF8, PHGDH, PHKG1, PHKG2, PHLDA1, PHOSPHO1, PHOX2A, PHOX2B,
PHRF1, PHTF1, PHTF2, PI4K2A, PI4K2B, PI4KA, PI4KB, PIAS1, PIAS2, PIAS3, PIAS4, PIGA, PIGB, PIGC, PIGF, PIGG, PIGH, PIGL, PIGO, PIGU, PIGV, PIGY, PIGZ, PIK3C2A, PIK3C2B,
PIK3C2G, PIK3C3, PIK3CA, PIK3CB, PIK3CD, PIK3CG, PIK3R1, PIK3R2, PIK3R3, PIK3R4, PIK3R5, PIK3R6, PIKFYVE, PINX1, PIP4K2A, PIP4K2B, PIP5K1A, PIP5K1B, PIP5K1C, PIR, PISD, PITPNB, PITX1, PITX2, PITX3,
PKLR, PKN1, PKN2, PKNOX1, PLA2G10, PLA2G12A, PLA2G1B, PLA2G2A, PLA2G2D, PLA2G2E, PLA2G2F, PLA2G3, PLA2G4A, PLA2G4C, PLA2G4D, PLA2G4E, PLA2G4F, PLA2G5, PLA2G6, PLAAT3, PLAG1, PLAGL1, PLAGL2, PLB1, PLBD1,
PLCE1, PLCG2, PLD1, PLD2, PLD3, PLD4, PLD6, PLOD1, PLP1, PLPP1, PLPP2, PLPP3, PLSCR1, PLTP, PMEL, PML, PMM1, PMM2, PMVK, PNKD, PNKP, PNMT, PNN, PNP, PNPLA2,
PNPLA3, PNPLA8, PNPO, PNRC1, PNRC2, POLA1, POLA2, POLB, POLD1, POLD2, POLD3, POLD4, POLE, POLE2, POLE3, POLE4, POLG, POLG2, POLH, POLI, POLK, POLL, POLM, POLN, POLQ,
POLR1A, POLR1B, POLR1C, POLR1D, POLR1E, POLR1F, POLR1G, POLR1H, POLR2A, POLR2B, POLR2C, POLR2D, POLR2E, POLR2F, POLR2G, POLR2H, POLR2I, POLR2J, POLR2K, POLR2L, POLR2M, POLR3A, POLR3B, POLR3C, POLR3D,
POLR3F, POLR3G, POLR3GL, POLR3H, POLR3K, POLRMT, POM121, POT1, POU1F1, POU2AF1, POU2F1, POU2F2, POU2F3, POU3F1, POU3F2, POU3F3, POU3F4, POU4F1, POU4F2, POU5F1, POU5F1B, POU5F2, POU6F1, POU6F2, PPARA,
PPARD, PPARG, PPARGC1A, PPARGC1B, PPAT, PPCDC, PPCS, PPIA, PPM1A, PPM1L, PPOX, PPP1R10, PPP1R13L, PPP1R1B, PPP1R3C, PPP1R8, PPP5C, PPRC1, PQBP1, PRAME, PRDM1, PRDM10, PRDM12, PRDM13, PRDM14,
PRDM15, PRDM16, PRDM2, PRDM4, PRDM5, PRDM6, PRDM8, PRDM9, PREB, PRELP, PRG3, PRIM1, PRIM2, PRIMPOL, PRKAA1, PRKAA2, PRKAB1, PRKAB2, PRKACA, PRKACB, PRKACG, PRKAG1, PRKAG2, PRKAG3, PRKCB,
PRKD1, PRKN, PRLR, PRMT5, PRMT6, PRMT7, PROX1, PROX2, PRPF19, PRPS1, PRPS1L1, PRPS2, PRPSAP1, PRPSAP2, PRR13, PRTFDC1, PRXL2B, PSAT1, PSIP1, PSMC5, PSPC1, PSPH, PSTK, PTAFR, PTCD3,
PTDSS1, PTDSS2, PTEN, PTF1A, PTGDS, PTGER3, PTGES, PTGES2, PTGES3, PTGIS, PTGS1, PTGS2, PTH, PTMA, PTMS, PTOV1, PTPMT1, PTPN14, PTPRC, PTRH1, PTS, PTTG1, PUF60, PURA, PURB,
PWP1, PXYLP1, PYCR1, PYCR2, PYCR3, PYGL, PYURF, QDPR, QKI, QPRT, QRSL1, QTMAN, QTRT1, QTRT2, RAD1, RAD17, RAD50, RAD9A, RAD9B, RAE1, RAMP2, RANBP2, RARA, RARB, RARG,
RARS2, RASL11A, RAX, RAX2, RB1, RB1CC1, RBBP4, RBBP5, RBBP7, RBL1, RBL2, RBM15B, RBM3, RBM39, RBM8A, RBMS1, RBMX, RBP4, RBPJ, RBPJL, RBPMS, RCBTB1, RCOR1, RCOR2, RCOR3,
RDH10, RDH8, RECQL, RECQL4, RECQL5, REL, RELA, RELB, REPIN1, RERE, REST, REV1, REV3L, RFC1, RFC2, RFC3, RFC4, RFC5, RFK, RFT1, RFX1, RFX2, RFX3, RFX4, RFX5,
RFX6, RFX8, RFXANK, RGN, RGS12, RHOXF1, RING1, RIOX1, RIOX2, RIPPLY1, RIPPLY3, RLF, RLIM, RMI1, RMI2, RMND1, RNASEH1, RNASEH2A, RNASEK, RNF10, RNF111, RNF14, RNF2, RNF4, RNGTT,
RNMT, RNPEP, RNPEPL1, RNPS1, RO60, RORA, RORC, RP2, RPA1, RPA2, RPA3, RPA4, RPAIN, RPAP1, RPAP2, RPL10, RPL10A, RPL10L, RPL11, RPL12, RPL13, RPL13A, RPL14, RPL15, RPL18,
RPL18A, RPL19, RPL21, RPL22, RPL22L1, RPL23, RPL23A, RPL24, RPL26, RPL26L1, RPL27, RPL27A, RPL28, RPL29, RPL3, RPL30, RPL31, RPL32, RPL34, RPL35, RPL35A, RPL36, RPL36A, RPL36AL, RPL37,
RPL37A, RPL38, RPL39, RPL39L, RPL3L, RPL4, RPL41, RPL5, RPL6, RPL7, RPL7A, RPL8, RPL9, RPLP0, RPLP1, RPLP2, RPN1, RPN2, RPRD1B, RPS10, RPS11, RPS12, RPS13, RPS14, RPS15,
RPS15A, RPS16, RPS17, RPS18, RPS19, RPS2, RPS20, RPS21, RPS23, RPS24, RPS25, RPS27, RPS27A, RPS27L, RPS28, RPS29, RPS3, RPS3A, RPS4X, RPS4Y1, RPS4Y2, RPS5, RPS6, RPS6KB2, RPS7,
RPS8, RPS9, RPSA, RRAGC, RRBP1, RREB1, RRM1, RRM2, RRM2B, RRN3, RRP8, RSAD1, RSF1, RTF1, RTRAF, RUNX1, RUNX1T1, RUNX2, RUNX3, RUVBL1, RUVBL2, RXRA, RXRB, RXRG, RYBP,
SACM1L, SAFB, SAFB2, SALL1, SALL2, SALL3, SALL4, SAMD4B, SAMD8, SAP130, SAP18, SAP25, SAP30, SAP30BP, SAP30L, SARNP, SARS1, SARS2, SAT1, SATB1, SATB2, SBNO2, SC5D, SCAF1, SCAI,
SCAND1, SCARB1, SCD, SCD5, SCMH1, SCML1, SCML2, SCML4, SCP2, SCRT1, SCRT2, SCX, SCYL1, SDC1, SDC2, SDC3, SDC4, SDHAF1, SDR42E1, SDS, SEC11A, SEC11C, SEC14L2, SEC61B, SEC61G,
SECISBP2, SEH1L, SELENOI, SELENOT, SEPHS2, SEPSECS, SERAC1, SERINC1, SERINC4, SERINC5, SERPINE1, SERPINH1, SERTAD1, SERTAD2, SERTAD3, SET, SETD1A, SETD1B, SETD2, SETD3, SETD7, SETDB1, SETSIP, SETX, SF1,
SFMBT1, SFPQ, SFSWAP, SGF29, SGMS1, SGMS2, SGPL1, SGPP1, SGPP2, SH3YL1, SHMT1, SHMT2, SHOX, SIM1, SIM2, SIN3A, SIN3B, SIRT1, SIRT2, SIRT7, SIX1, SIX3, SIX4, SIX5, SKI,
SKIC8, SKIL, SKOR1, SKOR2, SLBP, SLC11A1, SLC11A2, SLC17A5, SLC1A3, SLC22A2, SLC25A1, SLC25A10, SLC25A11, SLC25A12, SLC25A13, SLC25A15, SLC25A16, SLC25A2, SLC25A33, SLC25A38, SLC25A39, SLC26A1, SLC26A2, SLC27A1, SLC27A2,
SLC27A5, SLC2A4, SLC2A4RG, SLC30A9, SLC35A1, SLC35B2, SLC35B3, SLC35D1, SLC35D2, SLC44A1, SLC44A2, SLC44A3, SLC44A4, SLC44A5, SLC45A2, SLC5A7, SLC66A3, SLC6A3, SLC7A2, SLIRP, SLTM, SLX4, SMAD1, SMAD2, SMAD3,
SMAD4, SMAD5, SMAD6, SMAD7, SMAD9, SMARCA1, SMARCA2, SMARCA4, SMARCA5, SMARCB1, SMARCC1, SMARCC2, SMARCD2, SMARCD3, SMOX, SMPD1, SMPD2, SMPD4, SMS, SMURF2, SMYD1, SMYD2, SNAI2, SNAI3, SNAPC1,
SNAPC2, SNAPC3, SNAPC4, SNAPC5, SNCA, SND1, SNF8, SNRPB, SNRPD3, SNRPE, SNRPF, SNRPG, SNW1, SNX3, SOD1, SOD2, SOHLH1, SORD, SOX1, SOX10, SOX11, SOX12, SOX13, SOX14, SOX15,
SOX17, SOX18, SOX2, SOX21, SOX3, SOX30, SOX4, SOX5, SOX6, SOX7, SOX8, SOX9, SP1, SP100, SP110, SP2, SP3, SP4, SP5, SP6, SP7, SP8, SP9, SPATA22, SPATA24,
SPCS1, SPCS2, SPCS3, SPDEF, SPEN, SPHAR, SPHK1, SPHK2, SPI1, SPIB, SPIC, SPIN1, SPOCD1, SPR, SPRTN, SPTA1, SPTB, SPTLC1, SPTLC2, SPTLC3, SPTSSA, SPTSSB, SPZ1, SQLE, SRA1,
SRCAP, SRD5A1, SRD5A2, SRD5A3, SREBF1, SREBF2, SRF, SRFBP1, SRM, SRP14, SRP19, SRP54, SRP68, SRP72, SRP9, SRPRA, SRPRB, SRR, SRRM1, SRRT, SRSF1, SRSF11, SRSF2, SRSF3, SRSF4,
SRSF5, SRSF6, SRSF7, SRSF9, SRY, SS18, SS18L1, SSBP1, SSBP3, SSR1, SSR2, SSR3, SSR4, SSRP1, SSX1, SSX3, SSX5, SSX7, ST18, ST3GAL1, ST3GAL2, ST3GAL3, ST3GAL4, ST3GAL5, ST3GAL6,
ST6GAL1, ST6GAL2, ST6GALNAC1, ST6GALNAC2, ST6GALNAC3, ST6GALNAC4, ST6GALNAC5, ST6GALNAC6, ST8SIA1, ST8SIA2, ST8SIA3, ST8SIA4, ST8SIA5, ST8SIA6, STAR, STARD3, STARD5, STAT1, STAT2, STAT3, STAT4, STAT5A, STAT5B, STAT6, STOML2,
STRA8, SUB1, SUCLA2, SUDS3, SULT1A2, SUPT16H, SUPT3H, SUPT4H1, SUPT5H, SUPT6H, SUPT7L, SURF1, SUV39H1, SUV39H2, SUZ12, SYCP1, SYK, SYNJ1, SYNJ2, TAAR1, TADA1, TADA2A, TADA2B, TADA3, TAF1,
TAF10, TAF11, TAF12, TAF13, TAF1A, TAF1B, TAF1C, TAF1D, TAF1L, TAF2, TAF3, TAF4, TAF4B, TAF5, TAF5L, TAF6, TAF6L, TAF7, TAF8, TAF9, TAF9B, TAFAZZIN, TAL1, TAL2, TALDO1,
TAMM41, TARDBP, TARS1, TAT, TBL1X, TBL1XR1, TBL1Y, TBP, TBPL1, TBPL2, TBR1, TBX1, TBX10, TBX15, TBX18, TBX19, TBX2, TBX20, TBX21, TBX22, TBX3, TBX4, TBX5, TBX6, TBXT,
TCEA1, TCEA2, TCEA3, TCEAL1, TCEAL2, TCEAL3, TCEAL4, TCEAL5, TCEAL7, TCEAL8, TCEANC, TCEANC2, TCERG1, TCF12, TCF15, TCF19, TCF20, TCF21, TCF24, TCF25, TCF3, TCF4, TCF7, TCF7L1, TCF7L2,
TCFL5, TCIRG1, TCOF1, TCP10L, TDG, TEAD1, TEAD2, TEAD3, TEAD4, TECR, TEF, TEFM, TENM1, TENT4A, TENT4B, TEP1, TERF1, TERF2, TERF2IP, TERT, TET1, TEX12, TFAM, TFAP2A, TFAP2B,
TFAP2C, TFAP2D, TFAP2E, TFAP4, TFB1M, TFB2M, TFCP2, TFCP2L1, TFDP1, TFDP2, TFDP3, TFE3, TFEB, TFEC, TFPT, TG, TGFB1, TGFB1I1, TGFB2, TGIF1, TGIF2LX, TGIF2LY, TGS1, TH, THAP1,
THAP11, THAP7, THNSL1, THNSL2, THOC1, THRA, THRAP3, THRB, THRSP, TICRR, TIMELESS, TK1, TK2, TKT, TLCD3B, TLE1, TLE2, TLE3, TLE4, TLE5, TLX2, TM7SF2, TMEM14C, TMEM18, TMF1,
TMLHE, TNF, TNFAIP1, TNIP1, TNIP2, TOP1, TOP1MT, TOPORS, TOX2, TOX3, TP53, TP53BP1, TP53INP1, TP53INP2, TP63, TP73, TPH1, TPH2, TPI1, TPK1, TPO, TPR, TPTE2, TRAF7, TRAM1,
TRAM2, TRAPPC2, TRERF1, TREX1, TRIB3, TRIM22, TRIM24, TRIM27, TRIM28, TRIM29, TRIM33, TRIM37, TRIP11, TRIP13, TRIP4, TRIP6, TRNAU1AP, TRNP1, TRPC1, TRPS1, TRRAP, TSC22D1, TSC22D4, TSFM, TSHZ1,
TSHZ2, TSHZ3, TSPO, TSPYL2, TTF1, TTF2, TTLL5, TUFM, TWIST1, TWIST2, TWNK, TXK, TXLNG, TXN, TXNIP, TYMP, TYMS, TYR, TYRP1, TYW5, U2AF2, UAP1, UBA52, UBB, UBC,
UBE2D1, UBE2D3, UBE2L3, UBIAD1, UBP1, UBTF, UCHL5, UCK1, UCK2, UCKL1, UCN2, UGCG, UGDH, UGP2, UGT1A1, UGT1A10, UGT1A3, UGT1A4, UGT1A5, UGT1A6, UGT1A7, UGT1A8, UGT1A9, UGT2A3, UGT2B10,
UGT2B11, UGT2B15, UGT2B17, UGT2B28, UGT2B4, UGT2B7, UGT3A1, UGT3A2, UGT8, UHRF1, UIMC1, UMPS, UNCX, UPB1, UPF1, UPF3B, UPP1, UPP2, UPRT, URAD, URI1, UROD, UROS, USF1, USF2,
USP16, USP21, USP22, USP9X, UST, UTF1, UTP4, UXS1, UXT, VAC14, VAPA, VAPB, VAX1, VAX2, VCAN, VCP, VDR, VEZF1, VGLL1, VGLL2, VGLL3, VGLL4, VIPAS39, VOPP1, VPS25,
VPS36, VPS72, VPS9D1, VSX1, VSX2, WAC, WARS1, WASL, WDR5, WNT4, WRN, WRNIP1, WT1, WTIP, WWC1, WWTR1, XAB2, XBP1, XRCC5, XRCC6, XRN2, XYLT1, XYLT2, YAF2, YAP1,
YARS2, YBX1, YBX2, YBX3, YEATS4, YLPM1, YY1, YY1AP1, YY2, ZBED6, ZBTB1, ZBTB10, ZBTB11, ZBTB12, ZBTB14, ZBTB16, ZBTB17, ZBTB18, ZBTB2, ZBTB20, ZBTB21, ZBTB22, ZBTB24, ZBTB25, ZBTB26,
ZBTB3, ZBTB32, ZBTB33, ZBTB34, ZBTB35, ZBTB37, ZBTB38, ZBTB39, ZBTB4, ZBTB40, ZBTB41, ZBTB42, ZBTB43, ZBTB44, ZBTB45, ZBTB46, ZBTB47, ZBTB48, ZBTB49, ZBTB5, ZBTB6, ZBTB7A, ZBTB7B, ZBTB8A, ZBTB8B,
ZBTB9, ZC3H8, ZCCHC12, ZEB1, ZEB2, ZFAT, ZFHX2, ZFHX3, ZFHX4, ZFP1, ZFP14, ZFP2, ZFP28, ZFP3, ZFP30, ZFP37, ZFP41, ZFP42, ZFP57, ZFP62, ZFP64, ZFP69, ZFP69B, ZFP82, ZFP90,
ZFP92, ZFPM1, ZFPM2, ZFX, ZFY, ZGLP1, ZGPAT, ZHX1, ZHX2, ZHX3, ZIC1, ZIC2, ZIC3, ZIK1, ZIM2, ZIM3, ZKSCAN1, ZKSCAN2, ZKSCAN3, ZKSCAN4, ZKSCAN5, ZKSCAN7, ZKSCAN8, ZMIZ1, ZMIZ2,
ZMYM2, ZMYND11, ZMYND15, ZNF10, ZNF100, ZNF101, ZNF107, ZNF112, ZNF114, ZNF117, ZNF12, ZNF121, ZNF124, ZNF132, ZNF133, ZNF134, ZNF135, ZNF136, ZNF138, ZNF14, ZNF140, ZNF141, ZNF142, ZNF143, ZNF148,
ZNF154, ZNF155, ZNF157, ZNF16, ZNF160, ZNF165, ZNF169, ZNF17, ZNF174, ZNF175, ZNF18, ZNF180, ZNF181, ZNF182, ZNF184, ZNF189, ZNF19, ZNF195, ZNF197, ZNF2, ZNF20, ZNF200, ZNF202, ZNF205, ZNF208,
ZNF211, ZNF212, ZNF213, ZNF214, ZNF215, ZNF217, ZNF219, ZNF22, ZNF221, ZNF222, ZNF223, ZNF224, ZNF225, ZNF226, ZNF227, ZNF229, ZNF23, ZNF230, ZNF232, ZNF233, ZNF234, ZNF235, ZNF236, ZNF239, ZNF24,
ZNF248, ZNF25, ZNF250, ZNF251, ZNF253, ZNF254, ZNF256, ZNF257, ZNF26, ZNF260, ZNF263, ZNF264, ZNF266, ZNF267, ZNF268, ZNF273, ZNF274, ZNF275, ZNF276, ZNF277, ZNF28, ZNF280A, ZNF280B, ZNF280C, ZNF280D,
ZNF281, ZNF282, ZNF283, ZNF284, ZNF285, ZNF286A, ZNF286B, ZNF287, ZNF292, ZNF296, ZNF3, ZNF30, ZNF300, ZNF302, ZNF304, ZNF311, ZNF316, ZNF317, ZNF318, ZNF319, ZNF32, ZNF320, ZNF322, ZNF324, ZNF324B,
ZNF326, ZNF329, ZNF331, ZNF333, ZNF334, ZNF335, ZNF337, ZNF33A, ZNF33B, ZNF34, ZNF341, ZNF343, ZNF345, ZNF347, ZNF35, ZNF350, ZNF354A, ZNF354B, ZNF354C, ZNF358, ZNF362, ZNF366, ZNF367, ZNF37A, ZNF382,
ZNF383, ZNF384, ZNF385A, ZNF391, ZNF394, ZNF395, ZNF396, ZNF397, ZNF398, ZNF404, ZNF407, ZNF408, ZNF41, ZNF410, ZNF414, ZNF415, ZNF416, ZNF417, ZNF418, ZNF419, ZNF420, ZNF423, ZNF425, ZNF426, ZNF429,
ZNF43, ZNF430, ZNF431, ZNF432, ZNF433, ZNF436, ZNF438, ZNF439, ZNF44, ZNF440, ZNF441, ZNF442, ZNF443, ZNF444, ZNF445, ZNF446, ZNF449, ZNF45, ZNF451, ZNF454, ZNF460, ZNF461, ZNF462, ZNF467, ZNF468,
ZNF469, ZNF470, ZNF471, ZNF473, ZNF479, ZNF48, ZNF480, ZNF483, ZNF484, ZNF485, ZNF486, ZNF488, ZNF490, ZNF491, ZNF492, ZNF493, ZNF496, ZNF497, ZNF500, ZNF501, ZNF502, ZNF503, ZNF506, ZNF507, ZNF510,
ZNF511, ZNF512, ZNF512B, ZNF513, ZNF514, ZNF516, ZNF517, ZNF518A, ZNF518B, ZNF519, ZNF521, ZNF524, ZNF526, ZNF527, ZNF528, ZNF529, ZNF530, ZNF532, ZNF534, ZNF536, ZNF540, ZNF541, ZNF543, ZNF544, ZNF546,
ZNF547, ZNF548, ZNF549, ZNF550, ZNF551, ZNF552, ZNF554, ZNF555, ZNF556, ZNF557, ZNF558, ZNF559, ZNF560, ZNF561, ZNF562, ZNF563, ZNF564, ZNF565, ZNF566, ZNF567, ZNF568, ZNF569, ZNF57, ZNF570, ZNF571,
ZNF572, ZNF573, ZNF574, ZNF575, ZNF576, ZNF577, ZNF578, ZNF579, ZNF580, ZNF581, ZNF582, ZNF583, ZNF584, ZNF585A, ZNF585B, ZNF586, ZNF587, ZNF592, ZNF593, ZNF594, ZNF596, ZNF597, ZNF599, ZNF600, ZNF605,
ZNF606, ZNF607, ZNF610, ZNF611, ZNF613, ZNF614, ZNF615, ZNF616, ZNF618, ZNF619, ZNF620, ZNF621, ZNF623, ZNF624, ZNF625, ZNF626, ZNF627, ZNF628, ZNF629, ZNF630, ZNF638, ZNF639, ZNF641, ZNF644, ZNF646,
ZNF648, ZNF649, ZNF652, ZNF653, ZNF654, ZNF655, ZNF658, ZNF660, ZNF662, ZNF664, ZNF665, ZNF667, ZNF668, ZNF669, ZNF670, ZNF671, ZNF672, ZNF674, ZNF675, ZNF676, ZNF677, ZNF679, ZNF680, ZNF681, ZNF682,
ZNF683, ZNF684, ZNF687, ZNF688, ZNF689, ZNF69, ZNF692, ZNF696, ZNF697, ZNF699, ZNF7, ZNF70, ZNF700, ZNF701, ZNF703, ZNF705A, ZNF705D, ZNF705G, ZNF707, ZNF708, ZNF709, ZNF71, ZNF710, ZNF711, ZNF713,
ZNF714, ZNF716, ZNF718, ZNF721, ZNF726, ZNF727, ZNF729, ZNF730, ZNF732, ZNF735, ZNF736, ZNF737, ZNF74, ZNF740, ZNF746, ZNF749, ZNF750, ZNF75A, ZNF75D, ZNF76, ZNF761, ZNF763, ZNF764, ZNF765, ZNF766,
ZNF768, ZNF77, ZNF770, ZNF771, ZNF772, ZNF773, ZNF774, ZNF775, ZNF776, ZNF777, ZNF778, ZNF780A, ZNF780B, ZNF781, ZNF782, ZNF784, ZNF785, ZNF786, ZNF787, ZNF789, ZNF79, ZNF790, ZNF791, ZNF792, ZNF793,
ZNF799, ZNF8, ZNF80, ZNF800, ZNF805, ZNF808, ZNF81, ZNF812P, ZNF813, ZNF816, ZNF821, ZNF823, ZNF827, ZNF829, ZNF83, ZNF830, ZNF835, ZNF836, ZNF837, ZNF84, ZNF841, ZNF844, ZNF845, ZNF846, ZNF85,
ZNF850, ZNF860, ZNF862, ZNF865, ZNF875, ZNF878, ZNF879, ZNF883, ZNF891, ZNF90, ZNF91, ZNF92, ZNF93, ZNF98, ZNF99, ZPR1, ZSCAN1, ZSCAN10, ZSCAN16, ZSCAN18, ZSCAN2, ZSCAN20, ZSCAN21, ZSCAN22, ZSCAN23,
ZSCAN25, ZSCAN26, ZSCAN29, ZSCAN30, ZSCAN31, ZSCAN32, ZSCAN4, ZSCAN5A, ZSCAN5B, ZSCAN9, ZXDA, ZXDB, ZXDC, ZZZ3

Gene set: biosynthetic process
The chemical reactions and pathways resulting in the formation of substances; typically the energy-requiring part of metabolism in which simpler substances are transformed into more complex ones. (Gene Ontology, GO_0009058)
Link: http://amigo.geneontology.org/amigo/term/GO:0009058
